Gene set: MFE296
Species: Homo sapiens
Database: Harmonizome dataset CCLE Cell Line Gene Mutation Profiles
Set type: cell line
Association: gene-cell line associations by mutation of gene in cell line
Measurement: gene mutation by hybrid capture sequencing

Genes (182):
TP53 HIP1 INSR PPP3R2 SRF CDK10 PAX3 AKAP12 TRPS1 MAST2 CDKL3 EPHA6 MAP3K4 PRKD2 AMER1 GPC3 UNC79 PIP4K2A MAP3K19 PDCD11 MAPK14 VRK2 EP300 ETV1 TTL
SPEG RIMS2 EPHA1 LRRC2 PCSK7 XPA ACACA PAXIP1 MTOR EPS15 FAAP20 BCR AAK1 AIFM1 CSMD3 EPHA4 PCM1 PIK3R1 HSPB1 PLK2 PLEKHA5 MYO18B EDN1 PKN3 TTK
APC SPTAN1 CEP43 MAP2K6 RECQL4 ADAM32 ADAM29 FLI1 TMEM123 MYO3B STK25 ACVR2A MLLT3 ALPK1 ADGRG4 SACS NCAM1 NLRP6 CACNB2 MAP3K9 BICRA TTN CDK11B PPM1E RBPJ
AKAP9 SHC1 NEK3 ROCK1 CAMK1 LRP2 RPL22 PTEN TMPO PPP3CB NIPBL CAD PAK6 MAP3K1 FBN2 MAML3 LDLR RPS6KA6 EIF4EBP1 RAPGEF2 BRD3 MAP3K5 CHD5 ZAP70 TNIK
LRP1B PAWR ARID1A OMD CNTN5 ITGAV MSH6 ADCK5 MLH1 ADAM28 EXT1 EPHA7 ZMYM2 PIK3CA PRKDC PEAK1 PIK3C2A MYO3A WNK2 KDM6A FLT4 TRIM42 GH1 ULK2 CTSS
DOCK3 ITPR2 KMT2C NPR2 NRK VEGFC WNK1 MTMR11 MSH3 SLC22A3 GUCY2C RXRA RGS22 CHD9 LIFR PRKCA GRIA3 ATP8B1 GRIN2B TRPM7 FGFR2 FASN CNTRL NR1H2 BAX
ILK PTPN11 MAF DICER1 TFDP1 LATS2 JAK1 TRIM33 PDGFRA CLTCL1 IGF1R RIOK3 DNAH8 LETM2 IRAK2 LRP1 HDAC2 TCERG1L STK31 RAD50 LRRK1 TNRC6B RIOK1 ASPH NTRK1
HSP90AA1 CHD1 DST MAP3K14 ARHGAP29 NPM1 TAOK3
